Organism: Canis lupus familiaris
Source: Gene Ontology annotations
Aspect: molecular function
Evidence codes: IBA biological aspect of ancestor; IEA electronic annotation; ISS sequence or structural similarity

Genes annotated directly (4):
- NCSTN (nicastrin): contributes to, IEA
- PSEN1 (presenilin 1): enables, IEA; IBA; ISS
- PSEN2 (presenilin 2): enables, IEA
- SPPL2A (signal peptide peptidase like 2A): enables, IEA

Genes annotated directly: enables, IEA; IBA (4):
HM13, SPPL2C, SPPL3, SPPL2B

GO term: aspartic endopeptidase activity, intramembrane cleaving
Catalysis of the hydrolysis of nonterminal peptide bonds in a polypeptide chain, occurring within a membrane.
Identifier: GO:0042500
Parent terms: is a aspartic-type endopeptidase activity
